GO term: ATAC complex
Species: Canis lupus familiaris
Database: Gene Ontology annotations
Description: A chromatin remodeling complex that regulates transcription via acetylation primarily of nucleosomal histones H3 and possibly H4. Shares the histone acetylation (HAT) module of GCN5/PCAF-ADA2-ADA3-SGF29 (or orthologs) with the related SAGA complex (GO:0000124). Contains HAT subunits GCN5 or PCAF in a mutually exclusive manner. In addition to the HAT module contains DR1/NC2B, KAT14, MBIP, WDR5, YEATS2 and ZZZ3 or orthologs. Also regulates the activity of non-histone targets and orchestrates mitotic progression by regulating Cyclin A degradation through acetylation.
Identifier: GO:0140672
Synonyms: Ada two A containing complex; Ada Two-A containing complex; Ada-Two-A-containing complex; ADA2A-containing complex; G-ATAC complex; KAT2A-containing ATAC complex
Parent terms: is a SAGA-type complex
Aspect: cellular component
Evidence codes: IBA biological aspect of ancestor; IEA electronic annotation

Genes annotated directly (2):
- KAT2A (lysine acetyltransferase 2A): part of, IBA; IEA
- YEATS2 (YEATS domain containing 2): part of, IBA; IEA

Genes annotated directly: part of, IEA (7):
- DR1 (down-regulator of transcription 1)
- KAT14 (lysine acetyltransferase 14)
- KAT2B (lysine acetyltransferase 2B)
- MBIP (MAP3K12 binding inhibitory protein 1)
- POLE4 (DNA polymerase epsilon 4, accessory subunit)
- SGF29 (SAGA complex associated factor 29)
- TADA2A (transcriptional adaptor 2A)
